Set: Mel-202
Species: Homo sapiens
Database: Enrichr library DepMap CRISPR GeneDependency CellLines 2023
Set type: genes whose CRISPR knockout reduces the fitness of a cancer cell line
Resource: https://depmap.org/

Genes (488):
MRPS27, POLG, SPTSSA, MRPS15, KIF18B, MRPS26, RMND1, MATR3, KXD1, GPI, OR4C46, CXXC1, RBM10, NXT1, TRMT10C, SMARCC1, RNF168, NSMCE4A, COG7, RSAD1, DNAJC13, NSUN4, MRPL24, DICER1, STAMBP,
EPOP, KLF16, ATP5MC1, PIK3R4, ARID4B, MRPS18B, TSFM, SVBP, PSMG1, GABARAP, CNOT7, AIFM1, POLE3, METTL1, THRAP3, ALG8, UQCR10, RTRAF, ANKRD52, UBE2V1, ZNF143, FARS2, HNRNPA1, TRUB2, TMEM242,
QRSL1, CTAGE9, UQCC3, DNAJB6, DDX28, TIMM17A, ITGAV, MED23, EMC4, IMPDH2, PYURF, NFE2L3, TPRKB, RICTOR, HAPLN2, MDM2, CYC1, HARS2, LARP4, TAF1D, E2F3, LRRC37B, DPY30, COA5, SLC25A38,
TAF13, ADAM11, PFAS, MRPS6, IMMT, CENPP, GPATCH1, FCHO2, MRPL14, MAEA, MTRF1L, RCC1L, PABIR1, TYRO3, USE1, CBX1, CERS2, MAPK14, FOXRED1, PARS2, SDHB, DARS2, PRKRIP1, FPGS, MBTPS2,
IGLON5, NDUFV1, PPP6R3, PMVK, MON2, SLX4, WARS2, ARHGAP27, TSLIG3B, PPA2, SCG5, RAB10, CAMLG, PALB2, TXNRD1, SPAG9, NME2, TSPYL5, CYB5R4, TUBE1, DOLPP1, PDCD5, UCHL5, LCMT1, PDS5A,
COX5B, RARS2, PLAC9, RPUSD4, SCNM1, C1QBP, TSEN34, RPIA, MRPL22, ISYNA1, FASTKD5, UBIAD1, ZC3H13, MRPS9, MARCHF5, NR2C2AP, MRPL2, TIPARP, UBA5, VPS52, CRYGD, KATNB1, RTN4IP1, SEPSECS, FAM50A,
PTTG1, HEMK2, EMC1, C3orf38, C1D, THOC6, FAF2, SRRM2, MRPS35, ZEB2, RGP1, DLST, PDSS1, MRPL11, BAZ1B, NDUFA6, TMEM167A, ARF1, TOX4, GADD45GIP1, PPP2R2A, EXOC8, NAA38, VPS53, MRPS25,
PARL, GTPBP8, KAT7, SLC25A1, GCSH, ARPC2, UNC50, COA7, RAB7A, PRCC, METTL17, WAC, BLTP2, REV3L, ENO1, MRPL48, CCP110, NDUFA8, SLC39A10, TMEM216, SGPP1, MRPL19, GJA3, WAPL, OR4K1,
ARID2, IER3IP1, MAPKAP1, SOX10, SINHCAF, ZNF622, OGA, MRPL9, SLC25A26, MIB1, UQCR11, VMA21, MRPL54, SLC38A2, KRTAP10-9, ATP5ME, TMEM11, RBSN, COA3, UFM1, PDSS2, OLFML3, MRPL15, PSTK, TLCD1,
PTCD1, MIX23, TEN1, NDUFA13, TMSB10, FOSL1, ZZZ3, MRM3, IBA57, TBC1D9B, COA6, TEFM, NDUFA2, AHCYL1, LSM14A, COX11, MRPS31, COQ3, ATP5PF, ADSS2, RPP25L, CACNB3, CDIN1, NDUFB8, METTL15,
RHOA, CUL2, CAD, MICOS10, POLR1G, NCOA4, ANKRD49, UGP2, SRD5A3, ATIC, CTBP2, SPAG5, ATAD5, HECTD1, COG4, MRE11, MRPL18, MRPL3, DNAJA1, GLRX5, TSC22D2, UQCRB, MRPL12, DHODH, CNOT2,
RMI2, NOA1, SEC62, PRORP, MRPL17, GATAD2A, PLEKHM1, PPIH, NSMCE1, UBB, GCN1, OXSM, THAP5, ELOA, PRAMEF18, BTAF1, TIPRL, NAA35, COG6, GET1, TUFM, HSF1, MRPL47, MRM2, MED19,
BCS1L, PTAR1, UFL1, PC, ADAT3, MYBL2, PTBP1, MRPL50, AMY2A, UBE2H, SOWAHC, TRAPPC13, NDUFA9, ERAL1, MRPL16, SLC4A7, TEDC2, NASP, SLC25A5, VPS16, CARM1, KIF14, DNLZ, PHF12, CITED4,
SLC30A9, GLMN, MEAF6, NARS2, SCO2, GMNN, CARS2, TRMT61A, NAA30, COASY, MRPL58, XYLT2, PNKP, AP3B1, CYB5B, RANBP3, PTK2, MTIF2, ASCC3, CEP43, MRPL1, SEPHS2, NFRKB, LENG8, ARHGAP11A,
H2AC7, FERMT2, H2AC8, DHX30, MRPL28, SMARCA4, AGAP9, STN1, KDM8, DRAP1, DNAJB11, NDUFB11, TADA2A, MED24, AURKAIP1, NDUFS1, ARMC5, TIMMDC1, MRPL20, GON4L, SUZ12, CTDNEP1, MIPEP, NDUFB2, HNRNPA1L2,
LAGE3, HSD17B4, HUS1, VPS45, H3C4, HIGD2A, RNF40, MCMBP, XRCC2, PDCD6IP, NDE1, CRK, SCYL1, GRSF1, PNISR, SURF4, ITGB5, MEN1, INTS14, IPPK, LIAS, SSBP3, LARS2, BAP1, APC,
LENG1, TMEM276, ZNF273, HEXIM1, PRRC2A, TBL1XR1, IST1, MRPS17, CIT, VPS4A, CDS2, SDHAF2, ZFC3H1, UQCRQ, PDE12, SSBP1, ANKRD11, YEATS2, HSD17B10, EARS2, DPM2, UBA6, MRPS30, SHLD2, DDX1,
MRPL46, C18ORF21, HSD17B12, RELA, VPS39, MRPL51, AARS2, LRRC37A2, VPS29, ARL8B, RTTN, VKORC1L1, GFM1, COX6B1, C8orf33, MRPS2, GLRX3, INPP5A, TFB1M, HIKESHI, CCNC, KRAS, GNAQ, UMPS, EDC4,
INTS10, NDUFAF3, PRDM10, SNAP29, DHX35, MRPL23, SHOC2, UBR5, CHTF18, NDUFS2, MARCHF9, INTS15, UTP14A, RRAGA, H1-2, MMGT1, COQ2, REXO2, INHBE, COX4I1, PIK3CA, C17orf58, SLC3A2, TOR2A, VPS26A,
MRPS7, TAFAZZIN, SLC35B2, TIMM8A, LAMTOR4, WDR26, GATB, EIF5B, DET1, ARHGEF5, COXFA4, SLIRP, ZRANB2
